GO term: oxygen sensor activity
Species: Homo sapiens
Database: Gene Ontology annotations
Description: Binding to and responding, e.g. by conformational change, to changes in the cellular level of oxygen (O2).
Identifier: GO:0019826
Parent terms: is a molecular sensor activity
Aspect: molecular function
Evidence codes: IDA direct assay; IEA electronic annotation; IMP mutant phenotype; NAS non-traceable author statement; TAS traceable author statement

Genes annotated directly (5):
- EGLN2 (egl-9 family hypoxia inducible factor 2): enables, IDA PMID:11595184
- HIF1AN (hypoxia inducible factor 1 subunit alpha inhibitor): enables, NAS PMID:12080085
- NDUFS2 (NADH:ubiquinone oxidoreductase core subunit S2): enables, IMP PMID:30922174; IEA
- NOX4 (NADPH oxidase 4): enables, TAS PMID:10869423
- PARK7 (Parkinsonism associated deglycase): enables, IEA
